Disease: Isolated familial medullary thyroid carcinoma
Species: Homo sapiens
Database: Orphanet rare diseases and associated genes
Description: A rare thyroid tumor characterized by a malignant neoplasm derived from the calcitonin-secreting parafollicular C-cells of the thyroid and occurring familially, but not as a component of multiple endocrine neoplasia syndromes. The commonly multifocal, bilateral nodules are typically located at the junction of the upper and middle thirds of the thyroid lobes. Clinically, patients may present with diarrhea, flushing, or weight loss caused by excessive secretion of calcitonin by the tumor. In rare cases, the tumor can also cause Cushing syndrome due to ectopic corticotropin production.
Identifier: ORPHA:99361
Parent terms: is a Inherited digestive cancer-predisposing syndrome; is a Rare thyroid carcinoma

Associated genes (3):
- ESR2 (estrogen receptor 2): disease-causing germline mutation(s) (loss of function), PMID:26945007
- RET (ret proto-oncogene): disease-causing germline mutation(s), PMID:10443680 PMID:20833330 PMID:20301434
- NTRK1 (neurotrophic receptor tyrosine kinase 1): disease-causing germline mutation(s), PMID:10443680
